Organism: Homo sapiens
Source: ChEA3 tissue library, liver
Content: genes co-expressed with the factor in samples of this tissue

Co-expressed genes (300):
AC112229.1, SEMA6A, AC013268.3, PKDCC, ANO9, PLXNA3, RGL3, RP5-1187M17.10, SPINT1, CDH6, VANGL2, TMC4, ESRP1, ATP1A1, CCDC120, KIF12, CASK, CTNND2, IGSF3, PTPRM, GTF2IP4, PLEKHH1, GRIP1, RBPMS, SLC25A29,
NECTIN2, NINL, RPRM, KCND1, PACS2, AFDN, RP11-1223D19.5, MAPK8IP3, AP1G2, GGA3, DAGLA, SLC44A3, TOP3B, NEO1, DCDC2, HS6ST2, ASXL1, CYTH2, ZNF532, GOLM1, SLC1A3, ZNF761, EBF4, ZMYM3, STX3,
FAM219B, PACSIN2, HOOK2, DDR1, ARHGEF18, LLGL2, PRKCSH, MAGED4B, TYRO3, TOP6BL, EDA, FLRT3, ENTPD6, FLRT2, CSNK1D, CDC42BPG, KDM5C, SRC, ATP9A, PKP4, LAMA1, UBA1, ATP2A2, ATP1B1, SPATA20,
RAB15, OCLN, SPINK1, MYO3A, VAT1, ADCY6, TBC1D3K, ATXN2L, BCORL1, JPT2, HSP90B1, CAPRIN2, AFP, KIFC3, PLEKHG2, HDAC7, GGTLC5P, HYOU1, HNF1B, MBD1, OVOL2, GPC3, COL4A5, ALPK3, PCGF3,
PDIA4, MAGED1, HNRNPA1P27, AP3D1, MOSPD1, LENG8, LGI4, ABCC10, SLC12A4, SLC35A2, NUAK2, DUSP13B, INAVA, CRMP1, CXCL17, C2CD4C, LCN9, ATAT1, HSPA5, DMKN, PI4KAP2, PRSS16, COL4A6, CUL7, FRAS1,
SLC29A2, C1orf116, DNM1, NSUN7, OFD1, ZNF165, SYTL5, AC226119.4, NEU1, LRRC1, SYT6, ARHGEF17, RHBDF1, CDX2, GGT3P, RFX6, HOOK3, UBQLN4, LZTR1, ANAPC4, NFRKB, WNK2, SSXP10, PDIA6, SALL4,
HEPH, HNRNPA1P64, FOXP4, PDIA3, USP11, MTCL1, GRIPAP1, TRNP1, NSUN5P1, SLC25A36, B3GALT2, FLII, LMTK3, ZNF204P, PGAP6, ATG4B, BIN1, BICC1, OCRL, EPCAM, MOB3B, MOV10, VN1R51P, PIGG, MANF,
FNBP4, CRELD1, CEACAM19, SUPT5H, TMEM94, BCAM, TRPV6, PARM1, CDS1, IHH, RP11-420K14.1, GBF1, SCMH1, CADM4, PAX2, PRSS46P, FAM193B, DVL3, MYRFL, RALGPS1, CPT1B, CLDN6, S100A13, PACS1, EFNB2,
KCNH3, IGF2BP2, TSPYL2, SOX4, MROH1, PVR, MS4A18, DLG3, GAS2L1P2, CDH1, PGF, FMOD, CALR, KCNJ16, CASTOR3P, SSH3, GPRIN2, KB-1269D1.8, CCDC183, CYMP, CLCF1, CNOT3, FGFR3, HCN4, DRAXINP1,
EDA2R, F11R, DNAJB11, TNFRSF10B, MSTO1, SALL2, ZMIZ2, WASH6P, HSPA12A, SYT13, SLC34A2, IGDCC4, ZFHX2, CTPS2, CMTM4, TMEM51, HIP1R, RP1-4G17.5, DNASE1, OR8Q1P, MIA-RAB4B, WASH2P, INPPL1, GOLGA8B, NCK2,
AKAP17A, SLIT3, ANKS6, MAPK15, PIEZO2, ZNF160, CLDN18, CLSTN3, ZNF558, APP, MAP3K9, PPP1R9A, TAF1C, MYEF2, AXIN1, SEZ6L2, ATXN7L3, TMED9, LARP4B, RP11-417L14.1, DEF8, CHKB-CPT1B, ERMP1, NAP1L4P1, LPAR2,
TJP1, FSCN2, RNF44, ENTREP2, CCDC93, CDK16, GBA2, EXOC7, DSCAML1, GAL3ST3, P2RY6, ARID3B, MOGS, CNKSR1, APLP2, ZIC3, RGS4, C1QL4, DOCK3, HKDC1, SMARCA1, ZSCAN12P1, USH1C, GTF2IP1, FYRD1

Transcription factor: MYRF (myelin regulatory factor)
